# wobble position ribose methylation

Organism: Caenorhabditis elegans
Source: Gene Ontology annotations
Aspect: biological process
Evidence codes: IBA biological aspect of ancestor; ISS sequence or structural similarity

The process in which the ribose base of the nucleotide at position 34 in the anticodon of a tRNA is post-transcriptionally methylated at the 2'O position.

Genes annotated directly (1):
- R74.7 (Putative tRNA (cytidine(32)/guanosine(34)-2'-O)-methyltransferase): involved in, ISS; IBA

Identifier: GO:0002130
Parent terms: is a tRNA nucleoside ribose methylation
